GO term: uropod
Species: Gallus gallus
Database: Gene Ontology annotations
Description: A membrane projection with related cytoskeletal components at the trailing edge of a cell in the process of migrating or being activated, found on the opposite side of the cell from the leading edge or immunological synapse, respectively.
Identifier: GO:0001931
Synonyms: uropodium
Parent terms: is a plasma membrane bounded cell projection; part of cell trailing edge
Aspect: cellular component
Evidence codes: IEA electronic annotation

Genes annotated directly: located in, IEA (5):
PSTPIP1, BST1, MYH9, PIP5K1B, MSN
